# normal vegetative cell population growth rate

Organism: Schizosaccharomyces pombe
Source: PomBase single-locus phenotype annotations

A cell population phenotype in which a population of cells grow at the same rate as wild type in the vegetative growth phase of the life cycle.

Genes whose perturbation gives this phenotype (105):
- aim29 (protein aim29): aim29+ (wild_type, Knockdown, cell growth assay) PMID:37162093
- alg3 (dolichol-P-Man-dependent alpha(1-3) mannosyltransferase Alg3): alg3delta (deletion, microscopy) PMID:20854854
- aps1 (diadenosine 5',5'''-p1,p6-hexaphosphate hydrolase Aps1): aps1delta (deletion, cell growth assay) PMID:12387729; aps1-E93Q (amino_acid_mutation, Overexpression, cell growth assay) PMID:12387729
- atb2 (tubulin alpha 2): atb2delta (deletion, cell growth assay) PMID:3785193
- bgs2 (spore wall 1,3-beta-glucan synthase catalytic subunit Bgs2): bgs2::his3 (disruption, Null, cell growth assay) PMID:11069657; bgs2+ (wild_type, Overexpression, cell growth assay) PMID:11069657
- bqt3 (bouquet formation protein Bqt3): bqt3delta (deletion, cell growth assay) PMID:19948484
- bqt4 (integral nuclear inner membrane protein Bqt4): bqt4delta (deletion, cell growth assay) PMID:19948484
- byr2 (MAP kinase kinase kinase Byr2): byr2delta (deletion, cell growth assay) PMID:2046669
- cam1 (calmodulin): cam1-F116 (amino_acid_mutation, Not assayed or wild type, cell growth assay) PMID:2690071
- cbh1 (CENP-B protein 1): cbh1delta (deletion, cell growth assay) PMID:10733588
- cdc2 (cyclin-dependent protein kinase Cdk1/Cdc2): cdc2-N22 (amino_acid_mutation, Not assayed or wild type, cell growth assay) PMID:6581157
- cdc48 (AAA family ATPase CDC48): cdc48-E319K (amino_acid_mutation, Not assayed or wild type, cell growth assay) PMID:28821619; cdc48-E725D (amino_acid_mutation, Not assayed or wild type, cell growth assay) PMID:28821619; cdc48-N552I (amino_acid_mutation, Not assayed or wild type, cell growth assay) PMID:28821619; 1 more
- ceo2 (inorganic diphosphatase): ceo2+ (wild_type, Knockdown, cell growth assay) PMID:37162093
- chs1 (chitin synthase I): chs1delta (deletion, cell growth assay) PMID:10632879
- cig1 (G1/S-specific B-type cyclin Cig1): cig1delta (deletion, cell growth assay) PMID:1829983
- cmp7 (ESCRT III complex subunit): cmp7delta (deletion, cell growth assay) PMID:28242692
- coq10 (ubiquinone-binding protein Coq10): coq10delta (deletion, cell growth assay) PMID:19120452
- cut6 (acetyl-CoA/biotin carboxylase): cut6-promoter-mutant (nucleotide_mutation, Knockdown, cell growth assay) PMID:27687771
- ema19 (protein ema19): ema19+ (wild_type, Knockdown, cell growth assay) PMID:37162093
- esc1 (transcription factor Esc1): esc1delta (deletion, cell growth assay) PMID:8381348
- eso1 (mitotic cohesin N-acetyltransferase/DNA polymerase eta Eso1 fusion protein): eso1-D147N (amino_acid_mutation, Not assayed or wild type, cell growth assay) PMID:20404181
- fep1 (Fe-sensing transcription factor Fep1): fep1delta (deletion, cell growth assay) PMID:23115244
- fkh1 (FKBP-type peptidyl-prolyl cis-trans isomerase Fkh1): fkh1delta (deletion, cell growth assay) PMID:11335722
- fnx1 (vacuolar amino acid transmembrane transporter Fnx1): fnx1delta (deletion, cell growth assay) PMID:9710608
- fsv1 (SNARE Stx8): fsv1delta (deletion, cell growth assay) PMID:14575697
- gaf1 (DNA-binding transcription factor, nutrient sensing, zf-GATA-type Gaf1): gaf1-ZF:ura4 (disruption, cell growth assay) PMID:9714831
- gap1 (GTPase-activating protein Gap1): gap1delta (deletion, cell growth assay) PMID:1883874
- gbs1 (glucosidase II beta subunit Gbs1): gbs1delta (deletion, cell growth assay) PMID:19605557
- gda1 (guanosine diphosphatase): gda1delta (deletion, cell growth assay) PMID:14612233
- grx1 (glutaredoxin Grx1): grx1+ (wild_type, Overexpression, cell growth assay) PMID:15865206
- gsk3 (serine/threonine protein kinase Gsk3): gsk3delta (deletion, cell growth assay) PMID:8524294
- gtr2 (RagC/D GTPase Gtr2): gtr2delta (deletion, cell growth assay) PMID:22344254
- hem1 (5-aminolevulinate synthase): hem1delta (deletion, cell growth assay) PMID:25733668; hem1delta (deletion, cell growth assay) PMID:28193844
- hos2 (class 1 histone deacetylase Hos2): hos2delta (deletion, cell growth assay) PMID:9781677
- kpa1 (DinB-like DNA repair polymerase kappa): kpa1delta (deletion, microscopy) PMID:20404181
- krp1 (kexin): krp1-F425S (amino_acid_mutation, Not assayed or wild type, cell growth assay) PMID:11115118
- lcf1 (long-chain-fatty-acid-CoA ligase Lcf1): lcf1-E4 (amino_acid_mutation, Not assayed or wild type, cell growth assay) PMID:12684881; lcf1delta (deletion, cell growth assay) PMID:12684881
- mal2 (kinetochore protein mal2): mal2-1 (amino_acid_mutation, Not assayed or wild type, cell growth assay) PMID:8887647
- mbx1 (DNA-binding transcription factor, MADS-box Mbx1): mbx1delta (deletion, cell growth assay) PMID:15509866
- mcm7 (DNA replication licensing factor Mcm7): mcm7-98 (nucleotide_mutation, Not assayed or wild type, cell growth assay) PMID:11606526
- mcs4 (response regulator Mcs4): mcs4-D412N (amino_acid_mutation, Not assayed or wild type, cell growth assay) PMID:11179424
- mel1 (melibiase): mel1delta (deletion, cell growth assay) PMID:15580593
- mid2 (septin ring organizing protein): mid2delta (deletion, cell growth assay) PMID:12654901
- mkh1 (MEK kinase (MEKK) Mkh1): mkh1delta (deletion, cell growth assay) PMID:9199286; mkh1+ (wild_type, Overexpression, cell growth assay) PMID:9199286
- msa1 (RNA-binding protein Msa1): msa1delta (deletion, cell growth assay) PMID:15166138
- myp2 (Myo3-like myosin II heavy chain myp2): myp2::his7 (disruption, Null, cell growth assay) PMID:9398685
- ncs1 (calcium-binding protein): ncs1delta (deletion, cell growth assay) PMID:14722091
- ntp1 (alpha,alpha-trehalase Ntp1): ntp1delta (deletion, cell growth assay) PMID:9495778
- nup124 (nucleoporin Nup124): nup124-1 (partial_amino_acid_deletion, Not assayed or wild type, cell growth assay) PMID:10409764
- pac2 (cAMP-independent regulatory protein Pac2): pac2delta (deletion, cell growth assay) PMID:8536311
- par2 (serine/threonine protein phosphatase PP2A regulatory subunit B-56 Par2): par2+ (wild_type, Overexpression, cell growth assay) PMID:11380623; par2delta (deletion, cell growth assay) PMID:11380623
- pck1 (protein kinase C (PKC)-like Pck1): pck1+ (wild_type, Knockdown, cell growth assay) PMID:10504305
- pck2 (protein kinase C Pck2): pck2+ (wild_type, Knockdown, cell growth assay) PMID:10504305
- pdi3 (disulfide isomerase Pdi3): pdi3+ (wild_type, Overexpression, cell growth assay) PMID:20204527
- php4 (CCAAT-binding factor complex repressor Php4): php4delta (deletion, cell growth assay) PMID:23115244
- phx1 (DNA-binding transcription factor, stationary phase-specific Phx1): phx1delta (deletion, cell growth assay) PMID:25102102; phx1delta (deletion, cell growth assay) PMID:22646093
- pin1 (peptidyl-prolyl cis-trans isomerase Pin1): pin1delta (deletion, cell growth assay) PMID:11707530
- pka1 (cAMP-dependent protein kinase catalytic subunit Pka1): pka1delta (deletion, cell growth assay) PMID:31030285
- pku70 (Ku domain protein Pku70): pku70delta (deletion, cell growth assay) PMID:11029034
- pma1 (P3-type proton ATPase Pma1): pma1-L18 (amino_acid_mutation, Not assayed or wild type, cell growth assay) PMID:20829365
- pmc1 (P2 type calcium transporting P-type ATPase Pmc1): pmc1delta (deletion, cell growth assay) PMID:19168988
- pmr1 (P-type calcium transport ATPase Pmr1): pmr1delta (deletion, cell growth assay) PMID:19168988
- pmt1 (DNA methyltransferase): pmt1delta (deletion, cell growth assay) PMID:7862522
- pom2 (DYRK family protein kinase Pom2): pom2delta (deletion, cell growth assay) PMID:22174761
- ppa2 (serine/threonine protein phosphatase PP2A catalytic subunit Ppa2): ppa2delta (deletion, cell growth assay) PMID:8389306
- ppk9 (serine/threonine protein kinase Ppk9): ppk9delta (deletion, cell growth assay) PMID:22140232
- pyp1 (protein tyrosine phosphatase Pyp1): pyp1delta (deletion, cell growth assay) PMID:1464319
- pyp2 (protein tyrosine phosphatase Pyp2): pyp2delta (deletion, cell growth assay) PMID:1464319
- pyp3 (protein tyrosine phosphatase Pyp3): pyp3delta (deletion, cell growth assay) PMID:1464318
- pzh1 (serine/threonine protein phosphatase Pzh1): pzh1delta (deletion, cell growth assay) PMID:9428701
- rad9 (checkpoint clamp complex protein Rad9): rad9+ (wild_type, Overexpression, cell growth assay) PMID:17725619
- ras1 (GTPase Ras1): ras1-D59T (amino_acid_mutation, Not assayed or wild type, cell growth assay) PMID:3042386
- rcd1 (CCR4-NOT complex subunit Rcd1): rcd1delta (deletion, cell growth assay) PMID:9447985
- rec15 (meiotic recombination protein Rec15): rec15delta (deletion, cell growth assay) PMID:8559063
- rev1 (deoxycytidyl transferase Rev1): rev1delta (deletion, microscopy) PMID:20404181
- rev3 (DNA polymerase zeta catalytic subunit Rev3): rev3delta (deletion, microscopy) PMID:20404181
- rpb7 (DNA-directed RNA polymerase II subunit Rpb7): rpb7+ (wild_type, Overexpression, cell growth assay) PMID:25530312
- rpn12 (proteasome regulatory particle lid subunit RPN12): mts3-1 (unknown, Not assayed or wild type, cell growth assay) PMID:8621436
- rqh1 (RecQ type DNA helicase Rqh1): rqh1delta (deletion, cell growth assay) PMID:10497270
- rum1 (CDK inhibitor Rum1): rum1delta (deletion, cell growth assay) PMID:23843946
- sck1 (serine/threonine protein kinase S6K family Sck1): sck1delta (deletion, cell growth assay) PMID:7498728
- sec13 (GATOR2-SEACAT complex/COPII-coated vesicle component/nuclear pore outer ring WD repeat protein Sec13): sec13-ds293 (unknown, Not assayed or wild type, cell growth assay) PMID:11821054
- sod2 (manganese superoxide dismutase): sod2delta (deletion, cell growth assay) PMID:26507459
- spd2 (ribonucleotide reductase (RNR) inhibitor family): spd2delta (deletion, microscopy) PMID:24652833
- spo14 (GDP/GTP exchange factor Spo14): spo14-B221 (nucleotide_mutation, Not assayed or wild type, cell growth assay) PMID:12631727
- spo3 (sporulation protein Spo3): spo3delta (deletion, cell growth assay) PMID:11739793
- spo6 (Spo4-Spo6 kinase complex regulatory subunit Spo6): spo6delta (deletion, cell growth assay) PMID:10886372
- SPOM_SPBC713.14C (uncharacterized protein): SPBC713.14cdelta (deletion, cell growth assay) PMID:29735745
- SPOM_SPBC887.16 (uncharacterized protein): SPBC887.16delta (deletion, cell growth assay) PMID:29735745
- srw1 (substrate-specific mitotic G1 APC coactivator Srw1/Ste9): srw1delta (deletion, cell growth assay) PMID:9571240
- ssp2 (AMP-activated serine/threonine-protein kinase catalytic subunit Ssp2): ssp2delta (deletion, cell growth assay) PMID:22140232
- sty1 (mitogen-activated protein kinase Sty1): sty1delta (deletion, cell growth assay) PMID:8557102; sty1-1 (unknown, Not assayed or wild type, cell growth assay) PMID:7657164
- taz1 (telomere length regulator): taz1delta (deletion, cell growth assay) PMID:9034194
- tfx1 (translin family protein): tfx1delta (deletion, cell growth assay) PMID:18062930
- top1 (DNA topoisomerase I): top1-710 (unknown, Not assayed or wild type, cell growth assay) PMID:15957215
- tor1 (TORC2 serine/threonine protein kinase Tor1): tor1delta (deletion, cell growth assay) PMID:11096119; tor1-L2045D (amino_acid_mutation, Not assayed or wild type, cell growth assay) PMID:22645648
- tor2 (TORC1 serine/threonine protein kinase Tor2): tor2-L2048S (amino_acid_mutation, Not assayed or wild type, cell growth assay) PMID:22645648; tor2-L2048S (amino_acid_mutation, Not assayed or wild type, cell growth assay) PMID:18076573
- tpp1 (trehalose-6-phosphate phosphatase Tpp1): tpp1delta (deletion, cell growth assay) PMID:11004189
- tps1 (alpha,alpha-trehalose-phosphate synthase (UDP-forming)): tps1delta (deletion, cell growth assay) PMID:8021171
- tsn1 (translin): tsn1delta (deletion, cell growth assay) PMID:18062930; tsn1+ (wild_type, Overexpression, cell growth assay) PMID:18062930
- txl1 (thioredoxin-1-like protein Txl1): txl1delta (deletion, cell growth assay) PMID:17476701
- urg1 (GTP cyclohydrolase II): urg1delta (deletion, cell growth assay) PMID:18197241
- wis1 (mitogen-activated protein kinase kinase Wis1): wis1delta (deletion, cell growth assay) PMID:1756736; wis1delta (deletion, cell growth assay) PMID:8557102; wis1-AAA (amino_acid_mutation, Not assayed or wild type, cell growth assay) PMID:9718372; 2 more
- ypt2 (GTPase Ypt2): ypt2-V20N (amino_acid_mutation, Not assayed or wild type, cell growth assay) PMID:8298192
- zas1 (transcription regulator Zas1): zas1-1-360 (partial_amino_acid_deletion, Not assayed or wild type, cell growth assay) PMID:29735745; zas1-1-590 (partial_amino_acid_deletion, Not assayed or wild type, cell growth assay) PMID:29735745; zas1-1-470 (partial_amino_acid_deletion, Not assayed or wild type, cell growth assay) PMID:29735745; 1 more

Identifier: FYPO:0001420
Parent terms: is a normal cell population growth rate; is a viable vegetative cell population
